Organism: Homo sapiens
Source: Enrichr library PheWeb 2019
Set type: genes mapped to variants associated with a trait
Resource: http://pheweb.sph.umich.edu/

Genes (26):
TFAP2C SDK1 JAM3 ASB3 SGCD GSDMC RRP15 MYO5A GALNT17 PRR32 ANK1 PTPRG CSMD1 MAGEB16 ARHGAP18 WEE1 LMX1A ZNF804B GPR75-ASB3 ADCY7 BRD7 CELF2 MEGF6 NR5A2 SORCS2
MRPL39

Gene list: Benign neoplasm of other parts of digestive system
